volume-sensitive anion channel activity
Homo sapiens, Gene Ontology annotations

Enables the transmembrane transfer of a monoatomic anion by a volume-sensitive channel. A volume-sensitive channel is a channel that responds to changes in the volume of a cell.

Identifier: GO:0005225
Parent terms: is a monoatomic anion channel activity
Child terms with annotated genes: volume-sensitive chloride channel activity (5)
Aspect: molecular function
Evidence codes: IBA biological aspect of ancestor; IDA direct assay; IEA electronic annotation; IMP mutant phenotype; ISS sequence or structural similarity

Genes annotated directly (5):
- LRRC8A (leucine rich repeat containing 8 VRAC subunit A): enables, IMP PMID:26824658; IMP PMID:29769723; IDA PMID:30095067; IDA PMID:33139539; 3 more
- LRRC8E (leucine rich repeat containing 8 VRAC subunit E): contributes to, IMP PMID:28193731 | enables, IMP PMID:26824658; IDA PMID:33139539; IBA
- LRRC8C (leucine rich repeat containing 8 VRAC subunit C): contributes to, ISS; IEA | enables, IMP PMID:26824658; IMP PMID:39623139; IBA
- LRRC8D (leucine rich repeat containing 8 VRAC subunit D): contributes to, IMP PMID:28193731 | enables, IMP PMID:26824658; IDA PMID:32415200; IBA; IEA
- LRRC8B (leucine rich repeat containing 8 VRAC subunit B): contributes to, IMP PMID:28193731

Shown not to apply (3):
TTYH1 TTYH2 TTYH3

Further genes annotated to more specific terms (5):
- CLCN2 (chloride voltage-gated channel 2)
- TTYH2 (tweety family member 2)
- TTYH3 (tweety family member 3)
- CLCN3 (Cl-/H+ antiporter 3)
- TTYH1 (tweety family member 1)
